Leigh syndrome with leukodystrophy ORPHA:255241
Homo sapiens, Enrichr library Orphanet Augmented 2021

Set type: genes associated with a disease
Resource: http://www.orphadata.org/

Genes (122):
ATP5F1B, ATP5F1C, ATP5MC1, ATP5MC3, ATP5ME, ATP5MF, ATP5MG, ATP5MJ, ATP5PB, ATP5PF, ATP5PO, BOLA3, COQ3, COX15, COX4I1, COX5B, COX6B1, COX6C, COX7A2, COX7C, COXFA4, CYC1, DRG1, ECHS1, EIF3K,
FOXRED1, HAX1, HINT1, IDH3B, KGD4, LIPT1, MDH1, MDH2, MRPL11, MRPL14, MRPL15, MRPL16, MRPL2, MRPL20, MRPL21, MRPL22, MRPL24, MRPL27, MRPL36, MRPL40, MRPL46, MRPL51, MRPL58, MRPS11, MRPS15,
MRPS16, MRPS18B, MRPS24, MRPS28, MRPS33, MRPS7, MTCH2, MTFMT, NDUFA1, NDUFA10, NDUFA12, NDUFA13, NDUFA2, NDUFA6, NDUFA7, NDUFA8, NDUFA9, NDUFAB1, NDUFAF2, NDUFAF5, NDUFAF6, NDUFB10, NDUFB2, NDUFB3, NDUFB4,
NDUFB6, NDUFB8, NDUFB9, NDUFC1, NDUFS1, NDUFS2, NDUFS3, NDUFS4, NDUFS5, NDUFS6, NDUFS7, NDUFS8, NDUFV1, NDUFV2, PDCD5, PDHA1, PET100, PSMB1, PSMB6, PSMB7, PSMD8, ROMO1, SAMM50, SDHA, SDHB,
SFXN4, SLC19A3, SLIRP, SNRNP25, SNRPC, SNRPD2, STOML2, SUCLG1, SURF1, TACO1, TIMM10, TIMM17A, TIMM8B, TOMM5, TSFM, TUFM, UQCR10, UQCRC1, UQCRC2, UQCRFS1, UQCRH, UQCRQ
